SNORA3B (Homo sapiens): relations recorded in curated interaction databases

SNORA3B interacts with RNA18S5 (IntAct) [PMID 27184079]; RNA28S5 (IntAct) [PMID 27184079]; SHMT2 (BioGRID) [PMID 22658674]; TRIM25 (BioGRID) [PMID 29117863].